# enzyme inhibitor activity

Organism: Danio rerio
Source: Gene Ontology annotations
Aspect: molecular function
Evidence codes: IBA biological aspect of ancestor; IEA electronic annotation

A molecular function regulator that reduces a catalytic activity.

Genes annotated directly (2):
- crim1 (cysteine rich transmembrane BMP regulator 1 (chordin-like)): enables, IEA
- serpine1 (serpin peptidase inhibitor, clade E (nexin, plasminogen activator inhibitor type 1), member 1): enables, IEA

Genes annotated directly: enables, IBA (4):
gchfr ppp1r12a ppp1r16a zmp:0000001167

Further genes annotated to more specific terms (183):
oaz1a, cst14a.1, cst14b.1, lxn, phactr2, fetub, serpinf2a, serpina10b, spint1a, sh3bp5a, timp4.1, tmbim6, c3b.1, si:dkeyp-73b11.8, adgrv1, serpina7, col28a2b, timp2b, spink4, col7a1, camk2n1a, hexim1, c3b.2, cst14b.2, slco1f2,
kng1, a2m3f, podxl2, a2m3b, agrn, inka1b, ppp1r14bb, anxa1a, cst7, si:ch211-262h13.5, spink2.3, a2m1, a2m2b, spink2.8, prkar1aa, smcr8b, slco1e1, serpinb1l2, ppp1r1c, pak1ip1, itih3a.1, c5, kazald2, slco3a1a, htra4,
spink2.5, slco3a1b, spint2, spink2.7, ppp1r1b, prkrip1, ppp1r11, anp32e, pttg1, apoc1, serpinb1l1, col6a3, si:dkey-117n7.5, cst3, ahsga, smoc1, fstl1a, itih5, pkig, itih2, zgc:194981, pkia, a2m2a, ensab, fstl1b,
pabir2, si:ch211-195b11.3, spock2, col28a2a, serpina1l, wfdc2, angptl4, a2m2h, spink2.1, timp4.2, camk2n1b, ppp1r26, spink2.4, angptl3, glmnb, zgc:174260, timp4.3, cpamd8, sparcl2, tmeff2a, a2m3a, deptor, itih6, oaz1b, smoc2,
slco1f1, fbxo43, ppp1r14ba, serping1, ensaa, ppp1r17, spink2.2, anos1b, paplna, kazald3, serpine3, spock1, tfpil, oaz2a, spock3, psmf1, a2m3h, serpinb1, fbxo5, slco5a1a, itih3a.2, lrp11, spink2.10, tmeff2b, pkib,
inka2, c4b, slco1f3, si:ch211-186e20.7, si:ch211-212c13.8, c3a.5, anos1a, aplp2, cdkn1cb, wfikkn1, serpinb1l4, si:dkey-23k10.3, muc5.1, zgc:174259, cdkn1a, col6a4a, a2m2d, prkar2b, brat1, serpinh2, zgc:163030, serpind1, spry4, tfpia, inka1a,
prex2, ahsgb, reck, c3a.3, ppp1r8a, ntd5, slco2b1, a2m2f, serpinh1b, fstl4, umodl1, cdkn2, wfdc1, cdkn1ba, c4, phactr1, pcsk1nl, cd109, slco1f4, muc5d, spink2.11, uvssa, a2m2c, htra3b, c3a.1,
slco1d1, prkar2aa, spink2.9, serpine2, tmeff1a, phactr3b, si:dkeyp-97e7.9, c3a.6

Identifier: GO:0004857
Parent terms: is a enzyme regulator activity; is a molecular function inhibitor activity
Child terms with annotated genes: ornithine decarboxylase inhibitor activity (3); cyclase inhibitor activity (1); kinase inhibitor activity (24); phosphatase inhibitor activity (15); peptidase inhibitor activity (131); lipase inhibitor activity (4); ubiquitin-protein transferase inhibitor activity (3); nuclease inhibitor activity (3); RNA polymerase inhibitor activity (1)
